Organism: Homo sapiens
Source: ChEA3 tissue library, upper GI
Content: genes co-expressed with the factor in samples of this tissue

Co-expressed genes (300):
RP11-567O18.1 MSANTD3-TMEFF1 RP11-44N17.2 KLHDC2 RPS16P8 ALDH5A1 LL0XNC01-116E7.1 AP000350.6 XXBAC-B444P24.10 MEX3A TENM1 FNDC9 NEUROD4 TMEM179 NR4A3 HCN2 RNF8 SCAND3P1 HRH3 SUCLG1 CDK5R2 EPM2AIP1 RPL17P22 A1CF DDX25
SCRG1 ECEL1P2 STMN1 RP1-206D15.5 SCAMP5 SUMO2P16 PIP5K1P1 OR5BE1P HNRNPA1P72 RP4-566D2.1 RP11-509M23.1 CXorf65 CNTNAP5 RAB6B RPS7P13 HDDC2 CTD-2587H24.1 SOX4 RPS4XP9 RPL12P36 CADM1 SIGLECL1 PTPN20 CCDC28A PELO
BMPR2 ENSAP2 CAVIN4 UTP11 RP11-1264N5.1 JAKMIP2 RSPRY1 PCDHA11 RP11-29O13.1 LINGO2 ATP5PBP1 CLCN4 PRKCA RIOK1 RPL22P19 PCDHA7 ZNF833P NCAPGP1 TMEM106A RPL23AP59 ARHGAP42 NDUFA9 CXXC5 AC013429.4 DLX5
HAND2 C10orf88 RP11-481E4.1 FXYD6 RP11-1074O12.1 ATP6V0E1P1 ZNF189 CCBE1 MTCYBP28 GPRASP3 ZNF804B EIF1B HMX2 CCDC178 ERC2 EBF3 ATP6V1G1 SLC47A1 RP11-367G18.2 DNAH2 RP11-74E24.2 C1orf35 NUP210L KLHL4 PAFAH1B3
ATAD5 RPL7P36 SIX2 PCDH17 AC156455.2 ARSB CPNE8 MAPRE2 MTCO3P19 ASPRV1 GNG2 YPEL5P2 ENPP6 POU5F1B TEX21P ZNF181 USP47 COL6A4P2 DNALI1 FGF13 XKR5 MEIS3 STMN2 NNAT PABPC4L
ZFP37 AC006026.1 HSF2 HEYL AC093642.5 HDAC2 RP11-475E11.9 RPL36AP33 LSM1 INA GAS7 CAND2 KALRN ZMYM5 NLGN3 BPTF SEC11C ALK OLFML1 PINX1 TESPA1 BBX RPL29P25 GMNN APBA1
C17orf75 ARSI DIRAS2 MARCKSL1 CRMP1 UBL5P2 ZSCAN2 COL23A1 CDH15 RPS3AP44 RP1-144C9.2 TRIM13 LUZP4P1 APC CEP350 GPR22 PGAP1 FADS1 GPN3 CDC7 OR7E128P GPR17 ZNF704 AC006335.11 RP13-565O16.2
SPACA1 RP11-747I9.1 ANK2 RP3-403A15.5 RP11-561N12.1 F2R VPS26A AC098824.6 INSYN2B MC2R RP11-420A21.1 AC006978.6 ELAVL3 NKAIN1 RP11-178C3.6 DND1 LRRTM1 RP11-382N13.1 ADAMDEC1 IP6K2 EYA4 UBE2V1P2 USE1 ADAMTS6 IFIT5
CHRNB4 ANGPT4 USP7 IQCB2P ARHGEF33 CHRNA7 C3orf18 CTD-2015H6.2 CASQ1 NSUN7 RP11-139K1.2 KLF7 RPS2P44 ZNHIT3 FAM209A AFAP1 OLFM3 DLG2 NBEAP1 TMX4 EVA1B BTF3P7 SFR1 GAP43 XYLB
ZNF311 AC005752.10 LY6G5B TBC1D27P GRIN3B BEX2 CADM2 PSME3IP1 AC104634.3 ZNF844 TRAM1L1 RP11-44D5.1 ZNF407 ARL15 MTCO1P15 ACAD8 RP1-22N22.1 CNMD RP5-1136G2.1 GRIA4 LRP6 BNIP3P5 LLPH DYNC1I1 LRRC74BNL
AMD1P1 NRXN1 PCDHA9 SUMO1 RELL2 PLPPR5 ZXDB AC009965.1 PCMTD2 MAGED4B CIB2 KCNG4 ART5 MAB21L1 PDE8B FBXO25 APLP1 ZEB2 FLJ42102 GABRG2 SPDYE20P AKAP6 B3GNT9 FNDC5 RAD9A
USP27X RP11-136C24.1 PTPRG SRRD ZBTB10 IFT70B KLHDC8A RP11-313P13.4 CLN6 DLX6 TXNL1 SERTAD4 AP000620.1 GCNT1 GFRA1 ZNF536 MTX2 GNAO1 TCAF1 SLC35B1 SCRT1 RP11-129B9.1 RP11-1396O13.2 SHOC1 RPL12P28

Transcription factor: ZIK1 (zinc finger protein interacting with K protein 1)
